Organism: Homo sapiens
Source: Harmonizome dataset GO Biological Process Annotations 2023
Set type: biological process
Association: gene-biological process associations from curated gene annotations
Measurement: association by literature curation

Genes (95):
CHMP6, CAV1, HOOK1, CORO1A, SAR1B, PLEKHA3, VAMP7, USP8, TRAPPC13, PICALM, GOSR1, TRAPPC4, STX16, SNX10, TRAPPC2B, EPS15, AP2M1, TSNARE1, CD34, PI4K2A, TRAPPC6B, SNX11, WASHC5, PLEKHF2, ARFGEF2,
SAR1A, STX10, FNBP1L, PHETA2, LAPTM4B, HOOK3, TRAPPC1, LAMTOR1, SQSTM1, SORT1, CHMP4BP1, STX1B, STX17, ALS2, VPS33B, CHMP2B, RNF26, USP50, STX6, STX8, CHMP7, CHMP4A, STX4, WASHC4, TRAPPC3,
HOOK2, SYT7, PI4K2B, TRAPPC10, S100A10, VPS4A, CHMP5, FHIP1B, VPS11, WASL, STX12, PHETA1, ANXA8, TRAPPC9, SYT4, IRAG2, EEA1, SRPX, VAMP2, AKTIP, VAMP3, SNX33, SYT11, STX5, TRAPPC5,
DNM1, GOSR2, VAMP8, STX7, PLEKHF1, CAV2, VAMP1, WASH3P, DNAJC13, EXOC8, SRGN, CHMP4C, ANXA2, ZFYVE16, VPS18, TRAPPC2, TRAPPC2L, PLEKHJ1, ANXA8L1, RAB22A

Gene list: vesicle organization
A process that is carried out at the cellular level which results in the assembly, arrangement of constituent parts, or disassembly of a vesicle. (Gene Ontology, GO_0016050)
Link: http://amigo.geneontology.org/amigo/term/GO_0016050
